Organism: Mus musculus
Source: miEAA, miRBase Pubmed precursor

microRNAs (2):
mmu-mir-6516, mmu-mir-6481

microRNA set: 22844398
